Abnormal Brain White Matter Morphology MP:0008026
Mus musculus, Enrichr library MGI Mammalian Phenotype Level 4 2024

Set type: genes associated with a phenotype
Resource: http://www.informatics.jax.org/

Genes (37):
Dbn1, Hsf1, Atcay, Gjc2, Mlc1, Mbp, Csf1r, Arsa, Gfap, Ptpn9, Map3k12, Pla2g6, Prnp, Hspa5, Aspa, Itsn1, Elp2, Klc1, Tor1a, Psap, Kcnn2, Atrn, Pex2, Zdhhc17, Rbfox3,
Shank3, Tubg1, Galc, Cers2, Wnt1, Plp1, Qki, Eif2b5, Pura, Srgap3, Myt1l, Pfdn1
